# IFI16

Organism: Homo sapiens
Source: Enrichr library Enrichr Submissions TF-Gene Coocurrence
Set type: genes that most often occur with a transcription factor in gene lists submitted by users
Resource: http://amp.pharm.mssm.edu/Enrichr

Genes (299):
ABCA1, ACTN1, ADAR, ADM, AHNAK, AHR, ALOX5AP, ANTXR2, ANXA1, ANXA2, APOL6, ARHGDIB, ARID5B, ARPC1B, ATF3, AURKB, AXL, B2M, BASP1, BCL3, BCL6, BHLHE40, BIRC3, BST2, C1R,
C1S, C3, CAPG, CASP1, CASP4, CAV1, CAVIN1, CCL2, CCL5, CCN1, CCN2, CD14, CD274, CD44, CD53, CD55, CD68, CD74, CDKN1A, CEBPB, CEBPD, CFB, CFH, CLIC4, CMPK2,
COL1A1, COL1A2, COL3A1, COL4A1, COL6A3, CORO1A, COTL1, CTSB, CTSC, CTSS, CXCL10, CXCL2, CXCL8, CXCR4, CYP1B1, DAB2, DCN, DDIT4, DDR2, DDX60, DDX60L, DHX58, DLC1, DPYSL2, DTX3L,
DUSP1, DUSP5, DUSP6, EGR1, EIF2AK2, EMP1, EMP3, EPSTI1, ETS1, F3, FAS, FCER1G, FCGR2A, FLNA, FN1, FOS, FXYD5, FYB1, FYN, GADD45B, GBP1, GBP2, GBP3, GBP4, GBP5,
GDF15, GJA1, GLIPR1, GLRX, GPNMB, GSN, HCLS1, HELZ2, HERC5, HERC6, HIF1A, HLA-A, HLA-B, HLA-C, HLA-F, HLADMA, HLADPA1, HLADQB1, HLADRA, HLADRB1, HLAE, HMOX1, HOOK2, HSPB1, ICAM1,
ID3, IER3, IFI27, IFI30, IFI35, IFI44, IFI44L, IFI6, IFIH1, IFIT1, IFIT2, IFIT3, IFIT5, IFITM1, IFITM2, IFITM3, IGFBP3, IGFBP7, IL1B, IL6, IL7R, IQGAP1, IRF1, IRF7, IRF9,
ISG15, ISG20, ITGA5, ITGA6, ITGB2, ITM2C, JUN, JUNB, KCTD12, KLF4, KLF6, LAMP3, LAP3, LAPTM5, LCP1, LGALS1, LGALS3, LGALS3BP, LIMA1, LMNA, LUM, LY6E, LY96, LYN, LYZ,
MARCKS, MLKL, MSN, MT2A, MVP, MX1, MX2, MYC, MYD88, MYOF, NAMPT, NCF2, NCOA3, NDRG1, NFKBIA, NFKBIZ, NIBAN1, NLRC5, NMI, NNMT, NRP1, NT5E, NUPR1, OAS1, OAS2,
OAS3, OASL, PARP12, PARP14, PARP9, PHF11, PHLDA1, PLAAT4, PLAC8, PLAT, PLAU, PLAUR, PLEK, PLSCR1, PMAIP1, PML, POLR1G, PRDM1, PRKCSH, PRNP, PSMB8, PSMB9, PSME2, PTGS2, PTPRC,
PXDN, RAB31, RAC2, RGS2, RIGI, RNF213, RRM2, RSAD2, RTP4, S100A10, S100A11, S100A4, S100A6, S100A8, S100A9, SAMD9, SAMD9L, SAMHD1, SAT1, SELL, SERPINB1, SERPINB8, SERPINE1, SERPINE2, SERPING1,
SGK1, SLC2A3, SLFN5, SOCS3, SOD2, SP100, SP110, SPARC, SPP1, SQOR, SRGN, STAT1, STAT2, STAT3, STING1, STOM, TAGLN2, TAP1, TCF4, TENT5A, TGFBI, TGFBR2, TGM2, THBS1, TIMP1,
TIMP3, TNC, TNFAIP3, TNFRSF1B, TNFSF10, TNFSF13B, TOP2A, TRAF3, TRIM21, TRIM22, TUBA1A, TXNIP, UBE2L6, USP18, VCAM1, VCAN, VIM, WARS1, WIPF1, XAF1, ZC3HAV1, ZFP36, ZFP36L1, ZNFX1
